Organism: Rattus norvegicus
Source: Rat Genome Database disease ontology annotations
Evidence codes: ISO sequence orthology

Genes annotated directly (2):
- Phldb1 (pleckstrin homology-like domain, family B, member 1): ISO from ClinVar PMID:25741868
- Rps10 (ribosomal protein S10): ISO from CTD; ISO from OMIM

Disease: Diamond-Blackfan anemia 9
A Diamond-Blackfan anemia that has material basis in heterozygous mutation in the RPS10 gene on chromosome 6p21.31.
Identifier: DOID:0111884
Synonyms: DBA9; RPS10-related Diamond-Blackfan anemia
Parent terms: is a autosomal dominant disease; is a Diamond-Blackfan anemia
